Organism: Caenorhabditis elegans
Source: Alliance of Genome Resources curated wild-type expression

Genes expressed here (32):
- apx-1 (Anterior pharynx in excess protein 1;Delta-like protein;EGF-like domain-containing protein): (Nematoda Life Stage, RNA in situ) PMID:8674418
- cdc-25.3 (M-phase inducer phosphatase cdc-25.3): (4-cell embryo Ce, expression assay) PMID:35713287
- era-1 (Embryonic mRna (mRNA) Anterior): (Nematoda Life Stage, RNA in situ) PMID:25821955
- ftt-2 (14-3-3 domain-containing protein;14-3-3-like protein 2): (Nematoda Life Stage, RNA in situ) PMID:9171285
- gld-1 (Female germline-specific tumor suppressor gld-1): (Nematoda Life Stage, RNA in situ) PMID:8948583
- glp-1 (glp-1/Notch intracellular domain): (Nematoda Life Stage, immunohistochemistry) PMID:8168128
- gpa-16 (Guanine nucleotide-binding protein alpha-16 subunit): (Nematoda Life Stage, RNA in situ) PMID:12702662; (4-cell embryo Ce, immunohistochemistry) PMID:16162648
- inx-3 (Innexin-3): (Nematoda Life Stage, immunohistochemistry) PMID:12679112
- klp-16 (Kinesin motor domain-containing protein): (Nematoda Life Stage, RNA in situ) PMID:10722848
- mes-3 (Polycomb protein mes-3): (Nematoda Life Stage, immunohistochemistry) PMID:11729149
- mex-3 (Growth-regulating factor;K Homology domain-containing protein): (Nematoda Life Stage, immunohistochemistry) PMID:8861905; (Nematoda Life Stage, immunohistochemistry) PMID:9367437
- mex-6 (Zinc finger protein mex-6): (Nematoda Life Stage, in situ reporter) PMID:17028349
- mrg-1 (Mortality factor related protein 1): (Nematoda Life Stage, immunohistochemistry) PMID:17215300
- neg-1 (Negative Effect on Gut development): (2-cell embryo Ce, in situ reporter) PMID:26096734; (4-cell embryo Ce, in situ reporter) PMID:26096734
- nhr-2 (Nuclear hormone receptor family member nhr-2): (Nematoda Life Stage, immunohistochemistry) PMID:9133437
- oma-1 (CCCH-type zinc finger protein oma-1): (Nematoda Life Stage, in situ reporter) PMID:12781695
- ooc-5 (Torsin-like protein): (Nematoda Life Stage, immunohistochemistry) PMID:11714689
- pal-1 (Homeobox protein pal-1): (Nematoda Life Stage, RNA in situ) PMID:8861906
- par-2 (RING-type domain-containing protein): (Nematoda Life Stage, immunohistochemistry) PMID:11807031
- par-3 (PDZ domain-containing protein;Partitioning defective protein 3): (Nematoda Life Stage, immunohistochemistry) PMID:11807031
- par-6 (Partitioning defective protein 6): (Nematoda Life Stage, immunohistochemistry) PMID:11807031; (Nematoda Life Stage, immunohistochemistry) PMID:9834192
- pes-10 (Patterned expression site protein 10): (Nematoda Life Stage, RNA in situ) PMID:8751441
- plp-1 (Transcriptional activator plp-1): (Nematoda Life Stage, immunohistochemistry) PMID:19084000
- scc-1 (Sister chromatid cohesion protein 1): (Nematoda Life Stage, immunohistochemistry) PMID:12808038
- skn-1 (BZIP domain-containing protein;Protein skinhead-1): (Nematoda Life Stage, immunohistochemistry) PMID:8348611
- sld-2 (Ribosome biogenesis protein NOP53): (Nematoda Life Stage, immunohistochemistry) PMID:33320862; (Nematoda Life Stage, in situ reporter) PMID:33320862
- spn-4 (RRM domain-containing protein): (Nematoda Life Stage, immunohistochemistry) PMID:12702662; (Nematoda Life Stage, RNA in situ) PMID:12702662
- sun-1 (Sun domain-containing protein 1): (Nematoda Life Stage, immunohistochemistry) PMID:15100407
- ten-1 (EGF-like domain-containing protein;Teneurin-1;Tox-GHH domain-containing protein): (Nematoda Life Stage, in situ reporter) PMID:15936327
- tres-1 (Treslin STD domain-containing protein): (Nematoda Life Stage, in situ reporter) PMID:33320862
- unc-59 (Septin): (Nematoda Life Stage, expression assay) PMID:32550451
- wrm-1 (Armadillo repeat-containing protein wrm-1): (Nematoda Life Stage, in situ reporter) PMID:16077004

Structure: ABp
embryonic cell
Identifier: WBbt:0005994
Parent terms: is a embryonic cell
